Organism: Candida parapsilosis CDC317
Source: Gene Ontology annotations
Aspect: biological process
Evidence codes: IEA electronic annotation

Genes annotated directly (2):
- ERG26 (sterol-4-alpha-carboxylate 3-dehydrogenase (decarboxylating)): acts upstream of or within, IEA
- ERG6 (sterol 24-C-methyltransferase): acts upstream of or within, IEA

Further genes annotated to more specific terms (6):
- DAP1 (Dap1p)
- ERG4 (delta(24(24(1)))-sterol reductase)
- ERG3 (C-5 sterol desaturase)
- UPC2 (Upc2p)
- ERG24 (delta(14)-sterol reductase)
- ERG1 (squalene monooxygenase)

GO term: steroid biosynthetic process
The chemical reactions and pathways resulting in the formation of steroids, compounds with a 1,2,cyclopentanoperhydrophenanthrene nucleus; includes de novo formation and steroid interconversion by modification.
Identifier: GO:0006694
Synonyms: steroid anabolism; steroid biosynthesis; steroid formation; steroid synthesis; steroidogenesis
Parent terms: is a steroid metabolic process; is a lipid biosynthetic process
Child terms with annotated genes: sterol biosynthetic process (6); phytosteroid biosynthetic process (3)
